autosomal recessive spinocerebellar ataxia with axonal neuropathy 3
Danio rerio, Alliance of Genome Resources disease annotations

An autosomal recessive cerebellar ataxia characterized by onset of slowly progressive axonal peripheral neuropathy in the first decade of life, evident in distal muscle weakness and atrophy and distal sensory impairment, followed by cerebellar ataxia and atrophy that has material basis in homozygous or compound heterozygous mutation in the COA7 gene on chromosome 1p32.3.

Identifier: DOID:0070465
Synonyms: COA7-RELATED CONDITION; SCAN3; spinocerebellar ataxia with axonal neuropathy 3; spinocerebellar ataxia with axonal neuropathy type 3
Parent terms: is a Autosomal Recessive Spinocerebellar Ataxia with Axonal Neuropathy
Evidence codes: IEA electronic annotation

Associated genes (1):
- coa7 (cytochrome c oxidase assembly factor 7): implicated via orthology, IEA based on COA7 (Hsa), Coa7 (Dme)
